# Tethered Cord Syndrome

Organism: Homo sapiens
Source: Harmonizome dataset DisGeNET Gene-Disease Associations
Set type: disease
Association: gene-disease associations curated from genetic association studies
Measurement: genetic association by data aggregation from genome-wide association and other genetic association studies

Genes (41):
CREBBP, CSF2, KDM1A, SKI, IFNG, INS, MNX1, EP300, CYP1A2, BHMT, NSD2, MTHFR, SOX17, FOLR1, NPY1R, BRAF, GH1, RRM1, HAAO, PAX3, GRHL3, SPINT2, CCL2, VANGL1, CCNQ,
FOLR2, ZIC2, ZIC5, NELFA, CECR2, TBXT, GLI3, NAT2, GHRL, LETM1, FUZ, VANGL2, CTNNB1, PRSS8, PYY, MTHFD1

Link: https://www.disgenet.org/browser/0/1/0/C0080218
